Organism: Homo sapiens
Source: Enrichr library PFOCR Pathways 2023
Set type: genes read from a pathway figure of a published paper
Resource: https://pfocr.wikipathways.org/

Genes (10):
QSOX1 CXCL1 VEGFC CXCL8 CX3CR1 SHH TLR4 STAT3 LOX PDGFB

Set: PMC6065152 F2
Study: PMC6065152
